# AT5G47660 binding targets (part 1 of 2)

Organism: Arabidopsis thaliana
Source: Plant Cistrome DAP-seq (O'Malley et al. 2016)
Assay: DAP-seq on PCR-amplified, unmethylated leaf genomic DNA
Peaks: 12711
Target rule: peak summit from 1,000 bp upstream to 200 bp downstream of the gene start

Genes with a peak near their start (4576):
PHT4;3, AT1G36730, TFL2, AT3G50010, AT3G50695, TXR1, AT3G44710, AT5G41450, AT3G19440, AT4G19112, AT3G19550, AT3G22870, DDB2, AT2G26810, AT3G51270, AT1G42980, AT5G01445, AT5G60520, TMN6, KAPP, AT3G51210, AT5G51730, AT4G36032, AT2G17990, PEX6,
HSP70, ALMT12, AT3G27290, AT5G63440, MIR167a, AT2G41450, AT5G43260, AT2G17033, PLA2-GAMMA, AT5G55050, AT5G61620, AT5G40860, ADH1, ABCG21, LOX4, TCP11, AT2G03230, AT2G03931, AT3G45540, AMSH3, EDA5, AT1G13720, AT5G62210, AT1G06450, AT3G29300,
LHB1B2, AT4G17470, AT3G56408, AT3G46170, AT2G14692, SEC6, AT1G07190, AT5G59990, AT5G57820, AT4G05260, HSP18.2, ALL1, NUC, AT2G26500, AT1G38950, AT5G53030, UVR3, CPSF30, AT3G02890, AT2G17850, AT2G43490, PUP19, AT3G53630, AT5G45290, AT1G17630,
AT5G19710, BLOS1, AT4G29950, AT3G07500, PDK, AT4G05630, AT4G38900, AT5G26710, SCL5, GNL2, AT5G40900, AT4G10870, AT1G63310, AT4G10260, AT1G19690, AO, PEN2, AT1G55045, AT5G62550, AT1G50620, EIF3K, AT3G16930, AT1G07580, AT2G39650, MYB67,
PUT5, DWF1, ATHB13, AT1G74150, AT4G16560, NVL, AT1G61600, AT1G02460, AT1G42470, AT3G55020, AT2G20618, AGL30, GT13, AT2G26882, ORS1, AT1G67890, G3Pp1, AT5G62960, AT3G46770, AT1G19750, BRC1, NIK3, AT3G02320, RGL3, ALDH3F1,
AT4G24820, AT5G64120, AT4G24030, AT1G68350, AUG7, AT4G14450, AT5G41030, AT1G29580, AT4G21660, XIG, AT5G43822, ER, WRI1, CMT1, AT5G61390, AT1G08900, AT2G34240, AT2G26135, SRO4, AT3G25190, LigB, AT5G52390, AT4G01810, AT3G57710, PIRL5,
AT1G70720, LPP4, AT5G57270, AT4G13190, TPS11, SHM4, AT2G34238, AT1G67105, AT2G05500, RRTF1, AT4G29090, AT4G31960, FAR1, MAM1, AT1G27090, AT2G44140, RPB5D, AT3G15590, AT4G12710, XLG1, AT1G22550, UBP26, BIN4, AT3G58890, PIN6,
AT5G46595, AT2G42550, RABA5a, AT3G04470, MYB109, WIH1, AT5G50070, AT5G52740, AT5G48575, HVA22H, AT4G32360, AT4G01460, AT5G67245, CDC48C, WRKY15, SNRK2.9, AT5G17840, AT1G37007, AT2G43440, AT3G53440, AT5G55460, AT1G01310, AT3G02740, AT5G49120, AT5G41470,
FIP1, OTP43, AT2G30840, AT4G12530, AT3G44790, AT2G44310, AT2G23950, AT5G28090, AT5G58030, AT2G18940, KNAT5, AT3G13226, CRK37, AT5G03820, AT5G09380, AT4G00755, AUL1, ROP10, AT1G76010, AT3G43490, AT2G34620, AT4G26375, AT3G20270, LCR82, AT1G64290,
AT3G03670, AT3G17265, AT4G02480, AT1G67238, AT5G56790, AT5G18980, PIL2, AT5G59610, AT2G32790, HMGB6, AT3G54450, NAC2, AT5G07710, AT5G08010, AT5G40050, AT2G35420, AT1G30755, AT3G61670, AT5G55132, AT2G16880, BOB1, AT3G30160, AT1G75388, AT3G15870, AT1G54280,
AT3G46540, DGK6, UBP11, AT5G50995, AT1G72820, AT1G18773, MIR823, AT3G08030, AT1G17360, ACT9, AT1G11940, SVB, CAD1, AT3G16880, AT2G26340, DEAR3, AT3G28720, AT5G07260, AT3G61117, AT5G51180, CAX9, AT4G31430, AT3G01940, EDA8, AT1G80555,
OBP2, AT3G01350, AT1G75710, AT3G11780, AT3G23940, AT1G30050, AT2G04940, SPL14, AT1G61620, AT5G38170, AT3G62650, CYP702A6, AT1G53110, LAC2, AT2G46900, AT4G26660, CYP89A6, AT3G28410, AT5G41750, AT3G61947, AT3G05260, AT1G31485, AT5G62770, EMB2752, CYCA2;4,
emb1507, GLR3.4, AT3G20362, AT1G07380, AT4G05030, AT2G19230, MAN2, SCP2, AT4G03200, AT5G42830, GRXS17, LLG1, DFL1, AT3G60800, BGLU21, MIR858a, AT3G09320, AT2G42920, MLP328, AT4G19870, PHT3;2, OPT5, TADA, AT5G55950, AT1G66640,
ENODL19, AT3G55677, AT3G25880, AT3G59880, PGA4, AT2G03430, ESB1, AT1G49700, AT2G26520, WRKY21, AT1G18700, NFXL2, CIP4, AT1G63220, AT1G69250, AT2G39260, AT4G19150, ABCG24, AT5G17500, AT1G76520, AT1G68930, AT2G47720, AT1G24210, FER3, AT2G14660,
AT4G31150, AT5G62510, AT2G22530, AT5G10190, AT3G45070, AT5G59330, AT4G00990, VGDH2, AT3G16020, AT2G24834, AT2G21840, SDG2, PROT1, AT2G25737, UBP15, AT1G14180, AT1G37010, AT1G71900, AT5G52650, AT5G08305, AT4G26910, AT3G13310, AT1G21740, AT3G50790, APC1,
AT4G01600, AT4G03180, AT3G13740, AT5G64180, AT2G15318, AT2G16990, GEX3, AT1G59835, AT1G75260, AT4G24025, DRL1, AT5G06350, AHL18, AT4G09660, AT5G47160, XRN4, AT2G16535, SON1, VHA-A1, AT2G42100, AT5G40410, LCR12, AT5G54480, AT5G67170, THIC,
AT5G08535, AT5G07571, AT1G13448, ASPGB1, AT4G12900, LBD25, AT5G66440, AFB5, AT5G05598, hemb2, GBF6, AT4G36580, AT2G31050, AT2G44420, CLO4, AT4G14060, AT2G46380, ABCG18, AT5G46115, AT1G34640, AT4G18690, GLP9, AT5G45500, AT5G11310, CLE18,
AT3G27610, AT5G66658, AT2G03350, AT3G43940, AT1G69420, PDV2, RLP33, AT2G21560, AT1G31175, AT3G48410, GLX2-1, AT3G55420, bHLH104, AT4G08230, AT5G23535, XTH14, ABCA7, AT1G26620, AT2G35208, AT1G19396, AT2G15780, IDD2, PIP5K4, NRS/ER, AT4G38660,
MAP65-9, AT5G57123, STR16, AT3G25680, AT3G57880, JMJD5, AT3G03040, AT5G20450, NFD4, MTM2, POL, AT3G60680, MYB47, AT2G39110, MAPKKK9, AT4G02010, AT3G28690, NAC060, NAC006, AT5G21960, AT1G68570, ILP1, HWS, UBC5, EDA31,
RCAR3, AT5G03545, AT3G55680, AT5G15570, AT3G61118, bZIP, BLI, NCED2, HIS4, CRK7, AT4G12060, AT3G56670, AT1G70770, AT1G70000, OFP3, AT5G42690, AT1G02870, IRX15-L, AT2G43250, ABCG20, FRO1, AT5G18710, AT5G16590, ABI5, GAMT1,
AT3G57120, PUM23, AT2G39170, AT5G23027, AT3G52230, AT1G54215, AT4G34220, AAP6, AT1G52140, AT4G33960, NFU5, AT3G25490, AT3G29785, AT4G15680, MIR157d, SP1L2, KCS4, SCL13, MRH2, RALFL20, AT5G25430, AT1G70970, AT2G20650, HFR1, AT4G30940,
AT5G62440, AT3G62900, AT3G60580, AT5G48655, BTI2, AT1G35250, AT3G44240, AT1G20015, AT1G50110, AT5G07160, AT2G41960, AT5G48730, AT5G03435, AT3G11370, AT5G10946, CEL5, CLE16, AT4G32785, AT1G03890, AT1G76440, EC1.4, AT1G74440, AT1G74010, AT1G70780, G4,
UMAMIT32, AT2G41710, SPA2, AT3G20930, EP1, AT2G41820, AT4G23040, ERF38, HDG2, AT5G47180, AT5G35370, PHYE, XXT5, 4CL5, AT2G24615, SK14, AT5G03880, RTFL6, PCB2, AT3G32930, AT3G20460, ARF9, FLA2, GSTF8, AT5G03830,
GulLO4, AT3G26950, NPC5, AT2G36560, CYP81D11, QUL1, AT5G64130, VAMP727, AT5G15660, AT2G33710, A/N-InvC, LUL1, AT3G62730, AT3G23200, SEC14, AT3G08670, AT1G09660, FRA3, AT1G71980, FSD2, ZPR4, PEN3, ELF5, AT3G43750, PDF2,
AT2G43260, AT5G12110, AT5G63150, AT2G17050, ECT5, RFO1, AT2G03250, AT2G20360, AT5G50860, MIR868, LEA4-5, AT4G21895, AT2G01990, AT1G74870, SP1L4, AT5G44590, ARF2, AT1G17340, CYCB1;5, PRPL11, AT4G25020, CS26, AT1G04000, P4H5, HMG1,
AT1G68960, APO1, AT3G11405, RSH2, AT4G35820, AT1G23450, AT1G60590, PSP, AT1G52270, AT1G62870, AT5G54790, GAE1, AT3G58130, ddf2, AT2G32760, AT5G18090, TIP, AT5G63620, AT5G43455, AT5G37240, MES8, SFP1, AT4G14050, AT5G47400, AT1G53950,
NAS3, AT5G42655, AT1G71070, AT1G69170, AT5G62080, NRPE3B, AT3G07930, AT1G01073, PRP39-2, MIR162b, AT1G20823, SDH8, AT1G73050, AT1G77290, CAD9, UBC9, AT4G16444, AT1G76600, AT1G56220, GLP10, MLP43, AT3G45620, AT3G14780, MYB112, AT1G42700,
HSD2, MUTE, AT5G41140, KMS1, RMR1, AT2G36980, PUP1, AT2G18690, AT1G33950, FOLB3, STP9, AT4G19430, AT3G52260, AT5G65660, ABCC6, MPK20, AT3G12470, AT5G11080, AT2G15555, CHR4, MPK3, AT4G31100, XERICO, TMK1, AT1G02630,
AT3G19310, AT5G60400, PUX4, AT1G62333, AT1G32700, PME61, AT5G64880, AT3G23180, AT5G27220, AT5G60553, PYRD, ATCTH, SCL14, FLN2, AT2G46050, AT1G29760, CLE12, AT3G27331, ERF1, NTMC2T6.1, AT3G22968, HDA6, AT4G07524, AT1G22250, CB5-C,
NPC2, TOE2, AT2G26190, AT5G46660, AT5G15050, AT5G15400, AT1G46840, ARABIDILLO-1, XTH30, scpl25, AT1G31730, HTA11, ABCI9, G2484-1, HDG11, AT5G23110, AT2G01810, AT5G16060, AT1G29600, AT1G20470, AT4G14225, AT5G19100, AT5G55180, AT5G24610, AT3G30390,
AT1G05840, TH1, AT2G17760, AT3G55550, AT5G20400, AT2G23160, ZF3, AT3G05570, AT5G56060, AT5G45450, AT5G20740, AT3G26000, ATI2, AT3G47100, AT1G02380, AT1G10745, AGL91, AT4G27280, AT3G42660, LURE1.3, AT3G03880, AT2G45120, MVD1, PGSIP2, AT1G48640,
AT5G53220, MIR405a, AT5G42610, GALS1, AGAL1, AT2G41390, BIGYIN, RD21A, AT5G54531, SETH3, AT3G13228, SLP2, GalAK, EXO70D1, AT3G02315, LARP1c, KUP11, MIPS3, EMB2001, CSLD6, AT5G05600, MIR172a, AT1G15850, AKN2, NF-YA4,
AT5G02850, AT4G11213, PME31, MIR406, AT5G16220, AT4G14350, AT2G21570, AT1G10890, AT1G61353, AT1G26796, AT2G02640, AT1G27430, AT1G15860, AT5G61345, AT5G08695, AT3G27090, ERL2, AT5G26110, AT4G07380, AT1G63830, MIR396a, AT3G59510, RKF3, IBR3, AT1G61730,
AT3G48745, AT5G26150, AT4G36210, AT1G10000, AT4G01240, AT4G32270, ARA6, AT3G24790, YAB5, AT5G38820, AT5G40670, MAP65-1, AT5G28288, AT1G72410, AT5G35930, GIP1, AT5G58390, AT3G30370, CYP71B7, LCR20, BUBR1, XTH8, HB-7, AT2G29065, AT5G33806,
AT5G43450, AT5G48360, CYCB2;3, HTH, ROC5, NAC038, AT5G50345, C4H, CDA1, AT2G15025, AT1G50400, AT4G25310, AT5G05050, IMB1, CYP71A13, AT3G04270, AT2G44581, AT3G20260, AT2G44510, AT3G62970, AT5G64855, AT5G56040, AT5G59020, AT1G04830, AT1G35490,
AT1G36100, RIP2, AT2G38950, LARP1b, PHYLLO, HAI1, AT4G23882, AT3G19020, CYP715A1, AT5G26810, JAG, PUB45, AT4G25280, AT1G12390, AT1G13410, UMAMIT43-psi, AT5G40340, AT2G19360, YY1, AT3G57700, AT2G42980, AT3G60850, AT5G19340, SAMDC, AT2G01023,
AT1G10640, AT2G13350, TRM27, EDA6, AT1G49840, TEL1, AT3G61723, RBP1, AT2G16930, AT2G03955, AT1G64355, AT5G63063, AT1G32580, YSL3, AT4G10270, ATARD2, CCB3, AT1G06890, LCR81, AT1G44125, EXPA10, DWF4, AT1G50680, AT1G72140, AT5G02550,
AT1G15840, AT1G21680, AT3G27500, AT5G47310, AT5G57815, TPR8, AT3G60972, AT1G13130, AT5G37380, AT1G71420, AT1G80970, AT2G26692, AT2G23910, AT1G48170, AT3G20920, AT4G23120, PPT1, DMR6, AGT3, XLG2, PIN1, AT1G14430, AT4G04630, CB5-E, AT4G13266,
AT1G18950, AT3G05230, AT2G18010, AT5G45650, NPSN12, AT2G17320, NARA5, AT4G30090, AT5G48110, AT3G26922, AT3G16680, MCM9, OPT1, COR27, AT1G48745, HDG4, EXPA9, LCR67, AT3G43590, AT2G27090, AT1G27820, AT5G47970, AT1G06840, HB22, AT2G25790,
AT3G22550, AT5G52530, PHR1, AT2G47950, RHC2A, AT1G56730, AT5G02950, AGY1, AT5G61110, GLR2.3, AT5G59210, AT1G09280, AT5G26673, AT3G30805, AT3G45200, ZPR1, AT4G05497, AT2G03932, AT1G70190, AT4G37550, MTHFR2, DD11, AT2G45406, ERF12, AT1G05990,
AT3G16432, PUM3, AT5G06125, AT4G24410, AT4G01090, AT3G28310, AT1G51538, WRKY36, ASHH3, AT3G20590, PGGT-I, MEE9, AT2G44090, AT3G05610, AT1G36310, AT1G56423, AT3G14700, AT5G40140, AT1G47770, AT4G16240, AT3G19895, AtATG18a, TUA2, AT1G15470, AT5G04250,
MES10, AT5G59940, AT5G08520, AT1G69510, DYL1, AT1G24610, AT3G49150, LCR59, AT4G19950, FHY3, PIL5, AT3G61610, AT5G10150, AT5G38490, AT4G32370, AT5G26990, AT1G36940, AGL90, AT3G50160, CYP705A12, ORP4C, TBL23, AT3G03430, AT1G10790, AT5G64450,
AT3G05165, AT1G64180, AT5G55660, AT3G54440, CK1, KEA2, AT5G13380, RALFL13, AT5G65340, AT2G23700, AT5G62900, AT2G27340, HA6, AT3G14060, AT5G47070, FT1, AT5G56020, AT3G17998, PNC2, AT1G08170, AT5G11225, SCL8, ASHR2, AT5G56570, LBD27,
AT3G55070, AT1G03960, AT5G56200, SFC, AT3G23040, AT1G24575, AT5G53620, PYL5, PAC1, AT2G31432, PEP7, NUDX15, PEX11B, SK12, AT3G11580, AAE3, CYP724A1, SIP1A, AHL20, RLM1, ACR4, AT1G63060, AT1G52810, AT5G38760, TCP3,
AT5G66520, AT5G32613, GH9C2, AT5G38300, CID11, AT1G56385, MIR866, CYTC-2, AT5G39865, AT4G10370, DABB1, AT3G01950, AILP1, CYCD7;1, SBT4.12, MBP1, AT3G54780, AT1G30795, AT1G62240, AT4G02750, AT4G22750, AT4G17810, AT4G26701, AT1G19010, AT1G13680,
CYP71B13, GolS4, AT2G05914, BPM2, VDAC5, TRM4, LAX2, MYB62, AT5G45560, ATPMEPCRD, AT2G34190, AT5G41401, AT3G24760, AT1G33290, CAB3, AT1G26730, AT3G06220, AT1G11060, NADP-ME2, AT5G54540, SPX4, ABCG11, AT4G08310, AT1G48230, SKdZeta,
AT1G77940, AT2G40233, AT1G23170, AT5G23890, AT1G54440, CSLA02, AT3G60810, MKK2, AT1G61330, OEP7, AT5G37940, PAP28, RKF1, AT1G71430, TIFY10B, ASF1B, PDS1, DCL1, MBD5, AT5G11660, NTL8, OLEO4, AT3G23930, AT3G48570, AT5G04910,
AT3G58560, AT5G48020, GLR2, MTHFR1, LSU4, AT1G67148, AT4G01935, RLP4, AXR3, JAX1, ATR2, AT3G25160, AT5G65180, AT4G12115, AT3G57160, AT2G27980, AT2G46040, LSD1, ATCS, PFL, NUDX1, tny, SAUR29, AT2G14510, OPS,
EXPA17, AT5G36002, AT4G14622, GT2, AT3G08980, MDHAR, TRX1, SCPL19, AT1G57620, AT1G76450, XND1, AT4G14600, ARASP, AT3G17370, AT4G08910, UTR2, AT3G12760, AT1G03495, CYP714A2, AT4G15390, AT1G51350, FAR7, AT1G12672, SOM, AT5G55830,
PAP3, CDR1, MPB2C, AT2G43730, TAP38, MYB25, AT3G61113, AT5G14350, AT1G70020, AT2G28310, LHCB2.1, AT4G01140, AT1G44835, NF-YA6, NUDX13, AT5G45180, AT2G01913, AT3G59680, ZIM, AT2G47660, AT2G28220, COP8, SESA3, AT5G44050, CDT1B,
AT5G18760, AT5G60030, AT4G00250, AT4G36770, AT1G80580, AT1G10390, PERK9, GLYI4, SK4, AT1G59660, SHH1, AT3G56680, AT3G60260, AT5G03230, AT1G67635, AT5G59100, AT5G22820, AT1G04490, AT5G05060, AT3G59590, TPS21, AT4G01130, AT5G48175, AT1G60420, VIM4,
AT1G52415, DGK7, AT4G26550, AT1G26761, AT5G06370, MEE45, AT2G36410, AT4G32272, AT5G46990, DGK2, CCR3, AT2G15360, CAM1, AT2G20060, AT4G36520, TOM6, AT2G43261, BGAL3, AT4G03175, AT5G44350, AT1G33880, CYTC6A, AT2G24310, AT4G02733, AT1G19170,
SP1L1, AT3G28660, AT1G44094, AT4G21650, DOT3, LAP2, AT5G01075, HXK3, AT3G09000, PDE329, AT2G33435, ZW2, AT2G23270, AT4G24630, SPP, AT3G02590, AT4G02690, AT5G51610, AT1G51530, RPD1, AT1G57730, EXO70H4, AT1G19394, HMGB5, TIM50,
CYP702A1, AT1G62863, AT5G42905, ZIP6, AT1G75770, AT2G21380, CSLC12, AT1G51120, WRKY69, AT3G08600, FBW2, AT2G17723, AT1G49560, MYB72, PKL, AT5G42200, ROC1, AT4G10860, UMAMIT36, AT4G01595, SUVR5, LUL4, AT5G09800, AT4G13760, AGL34,
AT1G71360, AT1G67510, AT4G12810, AT3G46990, AT4G29600, AT5G56070, AT2G44195, AT4G12240, AT3G47080, AT5G11000, HVA22C, RMA1, ERS1, DHDPS1, AT2G32210, AT1G12380, AT5G39730, AT3G59950, FRI, AT5G55650, LCR61, AT2G35170, ATOZI1, AT2G37530, AT1G18170,
AT5G20390, STP1, AT4G32265, AT5G57510, AT1G07970, AT2G21670, ANNAT4, RKL1, NAS4, AT5G48240, AT4G17280, ABCC8, AT5G35570, PRK, AT5G66820, AT2G35140, AT3G14600, AT4G13000, RIE1, AT3G26470, AT1G78810, PG2, AT1G50659, AT4G13710, NAC041,
AT1G24570, AT4G33810, AT1G76270, PGM3, MYB100, NPGR1, AT1G66045, AT4G03635, AT5G53770, AT1G02575, KUP6, AT4G23110, CRK3, CAF1a, AT5G03590, AT4G02040, AT3G48510, AT2G19750, AT3G07950, AT4G00070, AT2G28605, AT2G27180, AT3G15010, ORG4, LCR26,
AT5G40945, AT5G48740, AT3G16670, AT3G31910, AT1G47670, AT4G13720, AT2G34370, GASA5, CLPS3, AT5G01720, AT2G25350, AT1G05060, DiT2.2, AT5G59410, AT1G77790, AT1G61910, EC1.5, AT1G70050, MIR849, PSBY, AT3G05152, AT3G16851, AT3G47090, AT1G49360, TLL1,
CRF10, PUX5, AGO5, AT5G39540, GRF4, CASP5, AT4G16470, AT3G60910, CBL3, SAUR75, AT5G62460, AT3G25640, PELPK2, AT2G01080, TMT2, AT2G48000, BSK6, CYP78A9, AT3G23175, AT1G26790, AT2G42480, AT3G06778, AT5G49900, VIM1, AT2G47550,
AT5G43403, AT2G19240, AT4G03435, AT1G14820, AT2G46375, IDN2, ATVPS33, AT3G44090, AT5G35950, AT5G65500, AT5G56140, AT2G47710, XT2, AT1G26180, AT1G09812, LOL2, AT1G54790, PAB8, AT3G22100, HB-1, AT1G21550, AT2G35380, AT3G44960, AT4G26040, AT1G21940,
AT1G32420, AT1G29790, AT3G66654, AT3G52470, AT3G05625, AT5G55340, PDE345, AT1G32190, AT1G68340, AT5G66720, EMB3003, XPL1, LCR, CBR, DIC2, AT5G46550, AT4G36090, AT5G54460, BRG2, CHR42, AT3G59130, AT5G38690, CHX9, AT3G07750, AT5G12450,
OZF1, WRKY59, AT5G60840, AT1G13350, AT1G30630, MYB120, AT3G60320, AT2G31730, AT3G57970, AT5G26640, AT5G40855, AT4G13320, AT5G42150, AT5G51500, IP5PII, SFH3, GRL, AT2G21237, AT1G07705, AT3G21910, AT2G21230, PEX11C, PROPEP6, TRB1, AT4G10613,
AT2G21480, AT1G11620, AT2G19180, HLS1, AT1G75370, EXO70C2, KPL, AT3G51440, AT4G29620, AT1G74460, AT4G36970, DSEL, AT4G03010, AT4G06676, AT4G15690, ARR15, BGLU2, CAM6, AT5G44060, CW14, AT3G56200, NST-K1, NAC077, EXT13, IDD1,
UNE11, PRAF1, AT5G16375, CCB4, AT5G01320, AT5G50350, IPS1, AT2G39725, AT2G05530, AT3G45310, AT1G78070, WOX13, AT1G17145, AT3G13610, AT2G30020, TLP10, AT4G17480, AT5G67200, AT1G04570, AT5G41130, RABH1e, alpha-ADR, EME1B, GLA1, AT2G28400,
AT1G64320, ACR7, AT1G68160, HAT3, AT1G26795, AT5G10200, BBX27, AT5G41685, AT2G43110, CESA2, EMB2816, ICK3, AT3G01325, PUP11, AT5G35375, AAP3, AT1G16000, AT5G01570, iqd15, AT3G60450, RTNLB13, EMB1006, CDC6, AT2G20495, WRKY51,
AT2G36895, AT1G14240, AT3G09330, ARI5, AT1G72170, AT4G13230, RIN3, AT5G64170, AT1G21990, AT3G49055, MIR157c, AT3G45740, AT3G51940, AT4G08395, AT1G30800, SRO5, ERD4, AT2G18590, AT1G30740, AT5G47700, CARB, IRX14, J8, BLH8, AT4G02655,
GRF5, NRT1.7, CRK2, LDL3, AT1G13195, AT5G39670, AT1G49832, PLE, PIPK10, AT5G27530, AT4G10603, AT3G22845, MEE11, RUS2, TK1b, AT3G25210, AGL97, AT5G25790, ORP3C, AT1G28190, SCRL3, AT5G18770, ELP1, AT1G71870, AT5G27889,
TRM15, RAC6, AT3G55690, AT2G18150, HDG1, AT1G55360, AT5G22555, AT4G26230, NSF, AT4G02550, AT5G48595, AT4G10650, AT2G46690, AGL93, AT2G46000, BCA4, BRCC36A, PR5, ROF1, AT3G59290, AT3G55060, ATCES1, AT1G74360, LOS4, LECRKA4.2,
PATL2, PnsB2, NUDT7, FZR2, ORC3, AT3G29260, DIM1A, AT4G28460, AT1G03545, AT2G20613, AT1G36380, AT4G28350, BBX9, AT3G01690, AT2G27680, GSTU10, ATTPPA, AT4G33710, AT1G04425, AT4G21910, AT2G31390, AT2G24620, ORA47, Kin3, AT1G48450,
AT4G29370, AT3G44780, NAS2, PGM2, EXPB6, AT1G12590, NAC061, AT5G27490, AT1G58242, VPS2.3, TBP1, IAA8, AT3G55820, CDF1, ABCG43, SDHAF2, TSL, AT3G32904, PBC2, AT1G28630, TCTP, BTF3, RALFL28, AT1G66180, PUP9,
ISA1, AT3G56810, AT4G30450, LCR35, RPA, AT4G19530, AT3G05670, UGT85A3, AT2G44250, MYB99, AT1G27070, AT5G17700, AT1G14580, DJ1F, NET2D, AT1G64760, AT3G44940, AT2G18917, APS1, PDE337, CSA1, PDF1.2, AT3G02880, AT3G48208, AT2G44410,
AT3G11600, AT1G20600, bZIP4, FIP1[V], AT5G54630, AT2G03850, TINY2, AT5G63065, AT2G14710, AT4G15765, ckl10, MYB10, AT1G74730, WPP1, NRPD1A, SDC, AT3G15605, GI, CYP94C1, TET12, LHCB5, RKP, AT1G17820, MED8, EMB1241,
AT5G41250, TAA1, TRM12, LBD40, ERD2B, CYP51G1, AT4G29640, AGL62, AT3G25660, AT5G43190, AT5G62140, AT2G24330, XGD1, EMB2369, ERF73, AT5G37200, AT2G15980, AT3G49668, AT1G20795, AT1G05925, AT1G05930, MYB49, WAVH1, AT2G39710, AT2G30960,
AT1G72416, AT4G20150, AT5G51030, IQD11, iPGAM2, AT2G23520, VSR3, PUM16, AT5G55110, AT5G46500, TET15, AT1G24310, AT2G20465, AT1G54240, BGLU25, SIP2;1, AT5G18230, LURP1, AT2G25270, AT2G44030, TMAC2, AT3G59940, AT4G22960, RBP47B, BRM,
3xHMG-box1, AT3G03330, AT1G04840, MLO3, AT4G08876, ACP3, CML11, AT5G20430, AT1G51980, RPS10, AT1G45243, AT3G01620, AT3G26920, AT5G13520, ATHB-15, AT5G47435, AT3G14170, RGF5, AT2G02880, AT4G14730, AZG2, AT2G43090, EMB3105, GRP7, AT4G22000,
FLOT1, AT3G23530, AT3G05100, AT4G10265, AT3G06750, AT2G24645, AT5G50410, AT3G49000, CYSC1, CLE8, DREB1A, AT1G55615, AT2G04045, MVP1, NF-YC5, GATA11, AT4G08455, SWEETIE, AT5G27230, AT2G17410, AT1G65950, AT5G17850, AT5G47130, MTM1, AT2G40520,
MIPS2, AT3G49050, AT5G42470, AT4G03940, AT2G18938, AT4G33560, AT2G28920, BASS2, cPT4, EIF2 BETA, AT5G06490, Tudor2, AT3G22180, AT3G51636, AT3G55665, AT5G06560, SEC5A, AT5G17080, AT2G26240, CDC25, AT4G37710, AT1G10095, AT3G42780, AT1G72890, TBL10,
AT2G40630, TRFL10, emb2410, AT2G24617, EBS, emb1441, PUB49, RGLG2, AT1G29951, AT3G47341, ABCG5, HAK5, AT1G50100, AT2G17110, ACA2, emb2204, AT4G01580, GAD2, AT1G75295, AT2G44060, EMB2794, AT5G59600, CYP86C2, FP3, HDG8,
ALP, AT1G53430, AT2G30933, AT5G53635, AT1G66530, AT3G09085, AT3G54550, ROPGEF6, AT4G35987, AT1G02710, AT3G41761, AT1G65560, AT2G43945, UNE7, AT2G30985, AT3G22520, AT5G12310, AT3G18350, AT2G23970, AT5G11090, AT1G61890, AT2G25260, AT3G45320, AT1G36050, WRKY10,
AT5G08180, CYP81D2, AT3G44690, AT5G49110, AT2G37950, AT1G76994, TRM10, SVL4, SGR2, AT4G11190, AT5G52030, AT2G07760, HA3, LPPepsilon1, AT3G13898, VIIIA, AT2G01818, GLE1, AT3G60300, emb1967, PCAP1, OGG1, ALDH5F1, APT2, AT3G51190,
AT1G53980, AT5G11960, B70, AT1G23340, AT4G05040, AT4G29260, SEN2, NTT, AT5G27340, AT1G66830, RTFL10, AT3G09890, AT5G41560, ARV1, AT3G45093, AT4G29590, LINC2, AT3G19300, AT1G69252, SFR6, AT4G29033, LIN2, AT4G34140, DRB5, APD1,
AT3G11880, DUF 10, LFY, CRK42, PAO5, LCR72, LHCB3, AT2G35080, AT1G10310, AT1G15757, AT1G45010, AT1G32360, AT3G17550, HAF2, LEC2, AT3G43520, AT1G53625, AT3G15530, AT3G02300, EXPB4, AT1G29880, AT3G22345, AT5G15480, RALFL32, EMB2745,
AT3G15040, AT1G50750, AT2G19630, AT1G29640, APK1A, AT4G16510, AT4G07965, AT2G33180, AT5G44090, AT1G48598, HPT1, AT3G44784, DCP1, AT4G08790, AT1G64880, AT3G11280, CRK39, IBR5, LCR57, AT3G18773, AT3G59470, AT2G43255, AT1G73550, AT4G20115, AT1G12620,
AT5G46610, AT2G45620, AT1G74370, PI4K GAMMA 7, AT5G43695, AT1G54920, AT4G35985, AT4G20160, RWA4, SIP1, MYB82, AT5G56240, bZIP68, CYP81F4, AT5G50115, AT1G72760, AT3G53380, RTFL12, AT2G40480, NRPB8A, AT2G03937, UBP17, AT2G04800, AT2G41730, AT2G19796,
VHA-A2, AT1G07750, AT5G45190, AT5G13830, AT2G45434, AT2G13450, AT1G51520, MAP70-3, UMAMIT41, DXR, MPK19, ABA4, AT1G31720, COR15B, AT3G05545, AT3G53970, CYP77A5P, AT5G62760, TIC, MYB51, AT1G71690, AT1G50120, AT3G53430, ECT2, AST56,
OPT2, IRX9-L, PAF2, AT1G75620, AT5G43530, AT1G55680, AT5G57120, HSP81-3, AT3G60090, AT5G41400, EXPA15, AT3G29830, AT1G69360, FY, AT3G48820, AT5G13181, AT5G22794, MYB84, BZIP9, AT1G36150, AT5G47620, AT2G39270, AT2G24410, EMB3011, AT3G62735,
AT2G02590, SWI3C, AT4G29650, AT5G51950, MIR869, AT2G34186, GLY3, GA20OX5, AT4G24600, AT1G33710, AT3G62260, HB33, GRP2, AT3G20655, AT2G26360, ERD10, HYL1, GATA27, AT2G30850, AT5G63060, GRH1, AT5G64730, AT1G14910, AT1G72210, VIP4,
AIR1, EDA30, AT4G32105, AIB, AT5G60730, AGL36, NAC6, AT5G38930, VAP27-1, AT3G62050, HCD1, SERK2, AT4G13530, NAC090, AT3G52610, MIR413, AGL61, HDA7, AT1G50390, CAMS1, AT5G58540, TIP5;1, AT1G77620, AT1G02952, KCR1,
ULP1D, AT1G53100, AT1G60770, AT3G44840, LCR21, MYB64, AT4G16530, AT3G25727, ENODL12, AT4G32670, AT5G55430, SPHK1, AT2G24780, AT1G03910, AT3G09980, AT2G13463, AT3G61200, LINC4, AT5G42235, PSAF, AT5G42504, SPL10, AT2G28080, TRP1, RS2Z33,
ICK6, AT3G49925, AT3G27809, CLE10, AT1G71910, VEL1, AT1G14630, AT2G28690, AT3G45530, AT1G48870, AT59, AT4G09170, AT4G21323, CDC20.2, MYB63, AT3G25150, PGSIP7, AT5G48480, AT1G22730, PGP10, AT5G24650, AT3G49810, AT3G57400, AT5G40680, AT1G78410,
AT3G25810, CXE18, AT4G32860, AT3G18620, AT2G04860, PP2-B12, AT4G18250, eIF6A, AT3G16712, WRKY27, CRCK2, KIPK, CYC3B, AT3G19560, CYCD4;1, SCL30, AT2G44300, AT5G37030, AT5G14720, AT5G64640, AT5G19130, AT2G18560, AT2G24755, AT4G31020, AT1G74630,
AT1G21722, SnRK1.3, AT3G48830, SZF1, RLM3, VAMP728, MIR390a, NAC067, SBT4.13, TRFL1, ATL2, KEG, AT4G03740, LpxK, AT3G01472, DEL3, AT5G12880, UMAMIT12, AT1G22067, AT2G23530, ZFN2, NF-YC8, AT1G69470, AT1G75060, AT1G71810

Family: Trihelix
Product: Homeodomain-like superfamily protein
GEO sample: GSM1925674
